Organism: Caenorhabditis elegans
Source: Alliance of Genome Resources curated wild-type expression

Genes expressed here (1):
- hlh-1 (Myoblast determination protein 1 homolog): (Nematoda Life Stage, in situ reporter) PMID:19261701

Structure: D lineage cell
A cell that is the D blast cell or is a lineal descendant of D.
Identifier: WBbt:0008589
Parent terms: is a Cell
